GO term: positive regulation of glycolytic process
Species: Saccharomyces cerevisiae S288C
Database: Gene Ontology annotations
Description: Any process that activates or increases the frequency, rate or extent of glycolysis.
Identifier: GO:0045821
Synonyms: up regulation of glycolysis; up-regulation of glycolysis; upregulation of glycolysis
Parent terms: is a regulation of glycolytic process; is a positive regulation of purine nucleotide catabolic process; is a positive regulation of carbohydrate metabolic process; is a positive regulation of ATP metabolic process
Regulates: positively regulates glycolytic process
Aspect: biological process
Evidence codes: IGI genetic interaction; IMP mutant phenotype

Genes annotated directly (1):
- TYE7 (Tye7p): involved in, IGI with GCR2 PMID:10606743; IMP PMID:10606743
